microRNA set: RP11-552F3.4
Species: Homo sapiens
Database: miEAA, NPInter mature

microRNAs (1):
- hsa-miR-375-3p
